Organism: Homo sapiens
Source: Harmonizome dataset DisGeNET Gene-Disease Associations
Set type: disease
Association: gene-disease associations curated from genetic association studies
Measurement: genetic association by data aggregation from genome-wide association and other genetic association studies

Genes (124):
RNF19A, CCL11, LRP2, EGR1, CUBN, NR1I3, ATG9A, SIRT2, LYVE1, CCL3, MINDY4, APLN, AKT1, ATP6AP2, IL10, CCL2, NOD2, UTRN, STAT1, NR3C2, POLDIP2, CREB3L4, FST, MME, LCN2,
PTPN6, SIRT6, MUC1, GRN, PRDX6, HSD11B2, IL6, MAPK1, CXCL12, PPIG, CRP, OGA, SLC22A17, CD59, SELE, PARP1, HMOX1, LCP2, AIMP2, GRAP2, FOXC2, ARG2, PECAM1, CCL5, P2RX7,
TLR2, EPAS1, TGFB1, RIPK2, IL17D, BCL2, APPL1, IL1A, C5AR1, TP53, SMPD1, CRK, TLR4, CRMP1, MAP3K5, PLG, CD47, ATF3, HMGB1, TXN, NLRP3, VCAM1, EPO, PIK3CD, EIF4G2,
IL33, PRKN, SELL, CTH, DAPK2, PIK3CG, IL1B, AHSA1, DNM1L, NOD1, SLC5A2, ICAM1, PINK1, SDC1, MYD88, XDH, ALB, SIRPA, APAF1, PADI4, FOXO3, CASP1, BSG, REN, IL27,
SIRT3, NT5E, CHI3L1, TRPV1, ID1, PIK3CA, TNF, MAPK14, PKD1, DNASE1, VIL1, AQP1, NR0B2, PTPRC, NFAT5, FABP1, HIF1A, PIK3CB, NTN1, CXCL8, CST3, PAX2, DENR, TFF3

Gene list: Ischemia Of Kidney
Link: https://www.disgenet.org/browser/0/1/0/C0920646
